Organism: Homo sapiens
Source: Harmonizome dataset HMDB Metabolites of Enzymes
Set type: metabolite
Association: protein-metabolite associations by manual literature curation
Measurement: association by literature curation

Genes (13):
- PTGES (prostaglandin E synthase)
- PTGER3 (prostaglandin E receptor 3)
- HPGD (15-hydroxyprostaglandin dehydrogenase)
- PTGER1 (prostaglandin E receptor 1)
- PTGES3 (prostaglandin E synthase 3)
- SLC22A7 (solute carrier family 22 member 7)
- CBR1 (carbonyl reductase 1)
- PTGES2 (prostaglandin E synthase 2)
- PTGER4 (prostaglandin E receptor 4)
- PTGER2 (prostaglandin E receptor 2)
- CBR3 (carbonyl reductase 3)
- CELF2 (CUGBP Elav-like family member 2)
- SLCO1B1 (solute carrier organic anion transporter family member 1B1)

Set: Prostaglandin E2
Prostaglandin F2alpha in which the hydroxy group at position 9 has been oxidised to the corresponding ketone. Prostaglandin E2 is the most common and most biologically potent of mammalian prostaglandins. (Chemical Entities of Biological Interest Ontology, CHEBI_15551)
Link: http://www.hmdb.ca/metabolites/HMDB01220
